# KLF6 (KLF transcription factor 6)

Organism: Homo sapiens
Source: RegNetwork

Targets (30):
- CDKN1A (cyclin dependent kinase inhibitor 1A)
- PTTG1 (PTTG1 regulator of sister chromatid separation, securin)
- LTC4S (leukotriene C4 synthase)
- MMP9 (matrix metallopeptidase 9)
- GTF3C1 (general transcription factor IIIC subunit 1)
- CDH1 (cadherin 1)
- APOM (apolipoprotein M)
- TFPI2 (tissue factor pathway inhibitor 2)
- PNO1 (partner of NOB1 homolog)
- TXNIP (thioredoxin interacting protein)
- CGB5 (chorionic gonadotropin subunit beta 5)
- IGF1R (insulin like growth factor 1 receptor)
- LAMA1 (laminin subunit alpha 1)
- EHMT2 (euchromatic histone lysine methyltransferase 2)
- PSG5 (pregnancy specific beta-1-glycoprotein 5)
- CERS2 (ceramide synthase 2)
- PMAIP1 (phorbol-12-myristate-13-acetate-induced protein 1)
- ATF3 (activating transcription factor 3)
- SP1 (Sp1 transcription factor)
- KRT12 (keratin 12)
- PSG3 (pregnancy specific beta-1-glycoprotein 3)
- KLF4 (KLF transcription factor 4)
- POLA2 (DNA polymerase alpha 2, accessory subunit)
- DAPK2 (death associated protein kinase 2)
- NOS2 (nitric oxide synthase 2)
- CELSR2 (cadherin EGF LAG seven-pass G-type receptor 2)
- CCND1 (cyclin D1)
- ASAH1 (N-acylsphingosine amidohydrolase 1)
- HDAC3 (histone deacetylase 3)
- TP53 (tumor protein p53)
